Gene set: HS616T
Species: Homo sapiens
Database: Harmonizome dataset CCLE Cell Line Gene CNV Profiles
Description: disease: lymphoma; Hodgkins disease (Cell Line Ontology, CLO_0004027)
Set type: cell line
Association: gene-cell line associations by copy number variation of gene across cell lines
Measurement: copy number variation by microarray

High copy number (7):
SLC44A1, SIK1, FRY, GLIDR, NCOA7, LINC00965, FGGY

Low copy number (14):
- UCK2 (uridine-cytidine kinase 2)
- PHF21A (PHD finger protein 21A)
- TIMM23 (translocase of inner mitochondrial membrane 23)
- TAF4 (TATA-box binding protein associated factor 4)
- ABCC6 (ATP binding cassette subfamily C member 6)
- ZNF277 (zinc finger protein 277)
- GGT3P (gamma-glutamyltransferase 3 pseudogene)
- DHRS7C (dehydrogenase/reductase 7C)
- ERBB2 (erb-b2 receptor tyrosine kinase 2)
- KCNQ5 (potassium voltage-gated channel subfamily Q member 5)
- CFAP418-AS1 (CFAP418 antisense RNA 1)
- HLA-DQA1 (major histocompatibility complex, class II, DQ alpha 1)
- NCK2 (NCK adaptor protein 2)
- MIPEPP3 (mitochondrial intermediate peptidase pseudogene 3)
